Gene list: dATP
Species: Homo sapiens
Database: Harmonizome dataset MW Enzyme Metabolite Associations
Description: A purine 2'-deoxyribonucleoside 5'-triphosphate having adenine as the nucleobase. (Chemical Entities of Biological Interest Ontology, CHEBI_16284)
Link: https://www.kegg.jp/entry/C00131
Set type: metabolite
Association: protein-metabolite associations from low-throughput or high-throughput metabolomics studies
Measurement: association by data aggregation

Genes (7):
- NME1 (NME/NM23 nucleoside diphosphate kinase 1)
- NME1-NME2 (NME1-NME2 readthrough)
- NME2 (NME/NM23 nucleoside diphosphate kinase 2)
- NME4 (NME/NM23 nucleoside diphosphate kinase 4)
- NME6 (NME/NM23 nucleoside diphosphate kinase 6)
- PKLR (pyruvate kinase L/R)
- PKM (pyruvate kinase M1/2)
